# Joubert Syndrome 27

Organism: Homo sapiens
Source: Alliance of Genome Resources disease annotations
Evidence codes: IAGP association of genotype and phenotype

A Joubert syndrome that has material basis in homozygous or compound heterozygous mutation in the B9D1 gene on chromosome 17p11.

Associated genes (1):
- B9D1 (B9 domain containing 1): implicated, IAGP

Identifier: DOID:0110996
Synonyms: JBTS27
Parent terms: is a Joubert syndrome; is a intellectual disability
